# parathyroid hormone receptor activity

Organism: Macaca mulatta
Source: Gene Ontology annotations
Aspect: molecular function
Evidence codes: IBA biological aspect of ancestor; IEA electronic annotation

Combining with parathyroid hormone to initiate a change in cell activity.

Genes annotated directly (2):
- PTH2R (parathyroid hormone 2 receptor): enables, IBA
- PTH1R (parathyroid hormone 1 receptor): enables, IBA; IEA

Identifier: GO:0004991
Parent terms: is a G protein-coupled receptor activity
